Organism: Homo sapiens
Source: Harmonizome dataset Pathway Commons Protein-Protein Interactions
Set type: interacting protein
Association: protein-protein associations from low-throughput or high-throughput protein-protein interaction data
Measurement: association by data aggregation

Genes (3):
- NRF1 (nuclear respiratory factor 1)
- HNF4A (hepatocyte nuclear factor 4 alpha)
- TRMT112 (tRNA methyltransferase activator subunit 11-2)

Gene set: N6AMT1
N-6 adenine-specific DNA methyltransferase 1 (putative). This gene encodes an N(6)-adenine-specific DNA methyltransferase. The encoded enzyme may be involved in the methylation of release factor I during translation termination. This enzyme is also involved in converting the arsenic metabolite monomethylarsonous acid to the less toxic dimethylarsonic acid. Alternative splicing pf this gene results in multiple transcript variants. A related pseudogene has been identified on chromosome 11. [provided by RefSeq, Jul 2014] (NCBI Entrez Gene Database, 29104)
Link: http://www.ncbi.nlm.nih.gov/gene/29104
